Organism: Homo sapiens
Source: Harmonizome dataset CCLE Cell Line Gene Expression Profiles
Set type: cell line
Association: gene-cell line associations by differential expression of gene across cell lines
Measurement: gene expression by microarray

High expression (513):
AMELX, SLC8A3, NLGN1, ZNF503-AS1, TP63, GM2A, SPCS2, FCHSD2, HMG20A, USP2, PET100, RALGPS2, JCHAIN, TAPBPL, LOC100130992, UTP3, NAA40, ANKDD1A, ACY3, PRKD2, PASD1, OR2B6, LOC727924, OR10A5, KRTAP11-1,
ZNF41, CXXC1, CHAMP1, COPE, ZC3H4, TSHZ2, PLXNC1, MCM9, OR4N4, WFDC5, GPX7, FAABTP, TUBGCP5, BCL2L11, ZC3H12B, MYCBP2, ZBTB38, LIMD1, MAGEA1, SPINK2, HOMEZ, HNRNPUL2, CELA1, FAM215A, FCRLA,
MZB1, LAX1, PARN, CD53, CCDC117, UPF3A, ZNF200, ICAM3, PAK1, ZNF749, FGD2, TEX12, TPP2, FLJ39080, PAGE1, WSCD2, PRKG1, DRC2, TNFRSF17, IL12RB1, MYBPC1, CALN1, E2F7, DLGAP1, IGKC,
PDE7A, SIN3A, ARID1B, NDUFAF1, LOC400958, SND1-IT1, TMED10, BAG5, PROSER3, ZSCAN32, PAX1, H1-2, SLCO2A1, ARF6, SIDT1, CALHM1, SETBP1, TMX1, SEMA4A, CUL4A, PNOC, PMCHL1, RBM3, MTDH, FCRLB,
LOC653739, UBE2J1, FCGR2B, STIM1, KBTBD8, PM20D2, PPARGC1B, CEACAM21, ENTREP1, ESR2, KLHL3, UBE3A, RIOK2, SRCAP, NTRK3, PCF11, ZNF227, CCDC159, USP7, TNFAIP8, CD177, GH1, OAS2, ICE2, PHF2P1,
DPPA4, ZNF592, HLA-DMB, DDX28, SLC5A11, VAV1, GRM3, FBXO34, DICER1, LINC01148, COMMD3, TAF1, LSM7, LOC646214, WHRN, TEX101, SNX1, RUFY3, ZNF780B, H3C4, FGF14-IT1, LINC02909, DERL3, SSR4, RSBN1L,
H2BC14, CAMP, BTG2, LOC400655, MCF2L-AS1, RNASE6, CCL1, TNRC6B, ZBTB44, CYP2U1, INKA1, RSPH14, CYCS, INTS5, CEP85L, CD79A, HCG11, UBE2D2, PPP4R3A, MIR17HG, WDR74, LAMB4, LDLRAP1, FCMR, ZNF276,
IL5RA, H2BC10, GRIK3, DLEU1, TSHR, DNAAF1, TENT5C, SGF29, CORO1A, H2AC8, TMEM243, C1orf220, OGT, ARID3A, SKA1, EPM2AIP1, PLA2G2E, CDAN1, H2AC15, TIMM21, VPS36, CBX5, AACSP1, ESR1, PTPRCAP,
SPAG6, UGT2B17, DDN, CDHR3, HLA-DRA, KIAA1328, TTTY12, SSX1, GARIN6, IGLV6-57, RGS13, AKAP8, CDC25A, H2AC16, HEY2, CSK, FDXACB1, TDP1, ERC2, SND1, CCDC172, NDUFS7, CSMD1, MDS2, TNFRSF10A-DT,
ZMYM3, FBXO38, ARID4A, NXT2, ANKRD6, PPP3CC, ARHGEF3, ATP6V0A1, MAGT1, NDUFA3, LEFTY1, RABEP2, FOXN3, BTN1A1, ITGB7, CSTL1, ZNF263, ZBTB33, CYP51A1, ZNF275, MAP3K1, GABRG2, SLC14A2, BCOR, BTK,
ALKBH1, NLGN4X, ARHGAP17, PCID2, WDR89, MAGEB3, RBM41, YJU2, GNL3L, TAF4B, H2BC6, MEF2C, LUC7L2, RBM25, TMEM258, CDV3, EIF3J, FKBP11, TFDP3, GTPBP3, H2BC7, GAS2, PLA2G2F, PACSIN1, MBD1,
HAUS5, CCDC69, RSL1D1, C16orf95, PIGM, CNOT1, SH2B2, ZNF235, RASL10B, CLEC2B, SYVN1, ZBP1, OTX2-AS1, DPPA2, ADPGK, LINC02860, PRMT2IP, ANKRD49, KIAA0040, H2BC21, SUB1, TMEM143, CCDC39, PRL, FCRL5,
ELP3, CREBBP, LOC100505564, CX3CR1, SNTA1, HBB, SETD1B, CORO7, NDUFA1, HLA-DPA1, PPIB, ZNF770, CBFB, ARGLU1, CYRIA, RHOBTB2, FAM9B, H2BC17, PJA2, ANP32A-IT1, ST7-OT4, TRMT2B, BRINP2, TAS2R8, FAM133A,
FKBP2, DDX59, RTF1, NUP62, WAS, TAF1L, WDHD1, PRDM9, DNAJC1, HCLS1, LAS1L, MYOM2, DGLUCY, CDKN1B, CPEB4, LOC100128751, TMC1, TCF24, SMPD3, CYSLTR1, CAMKK2, CD180, CANX, ARHGAP30, ZNF519,
CIPC, UBR5, PLEKHG1, TFDP1, ADCY2, ACVR1B, CIRBP, PAK5, TES, CKAP2, BUD23, ADGRG5, REX1BD, CIAO2A, HBD, GPRC5D, WFDC11, LOC100130428, KRT37, GLCCI1, PRKCB, TMEM132B, ODF1, CNBD1, H4C6,
DEFA5, ZNF215, TRPM7, FCER2, CHD4, DNAJC3, CLINT1, ALDH16A1, NDUFV1, FEM1A, SHISAL2A, H4C8, MRE11, C12orf42, DLEU2, LOC100130357, EDN3, PDIA2, NXPE4, ARID2, ERP29, TMT1A, SESN1, LOC100505650, UBTF,
ZNF24, CREBZF, SNX22, MAST3, DUSP22, LINC00597, LEFTY2, ANKRD26P3, CD3G, ZNF30, MTA2, KLF8, TXNDC11, ABHD3, ACTL8, CD74, MAP4K1, CWF19L2, LINC00852, MPND, EML4, C5orf63, GPATCH1, JAG2, CKLF,
RCSD1, DEFB126, CCL4, HELB, SSR1, PSMA3-AS1, GMFG, BHLHE41, ALG8, P2RX1, CCR6, FLI1, TPD52, SASH3, SPEN, PWWP2A, GAMT, PLCG2, NIPA2, OR8B2, ACOXL, TKTL1, KCNA3, MGA, HBG2,
NDUFAF4, WDR36, BRD7, HBM, AP5B1, GUSB, PSME3IP1, KCNK12, CD3E, EP300, LOC283588, SMAD5-AS1, CD86, KMT2C, SARAF, MAGEC1, PPIA, TEX11, ZNF285, PHF8, LRRK1, TMEM209, CCDC88C, ABHD13, ERC2-IT1,
SLC7A6, ZNF180, SLC25A42, OR8D2, ATRIP, SLC38A5, IL16, FAR1, LOC100506469, UQCRC2, HLA-DRB1, MBNL3, ARHGEF9, CYBA, LOC100507006, PPIP5K1, UFL1, ANKRD10, DMXL1, CDIP1, FMNL3, STT3A, SEC16B, CCL23, ZNF527,
CD48, HBBP1, SMCHD1, L3MBTL1, MTA1, PLD4, RC3H1, SUSD4, MTMR10, ZNF583, SYNCRIP, LY9, PALB2

Low expression (299):
HERC2 ATXN7L3B DYNC2LI1 GRHPR POMGNT1 BBS12 TRPV1 RPA4 CLCN2 ZNF251 CBLB ACOT9 SORCS3 TNIP2 LAPTM4A DENND10P1 IQCE DENND4C PXYLP1 LANCL1 SLC75A1 WSB2 SANBR ATP13A2 GNA12
DYNC2I2 CFAP36 AGA NPHP3 UNC119 CACUL1 PRPF40B CCDC24 TRIM3 CEP164 MSANTD3 QTMAN GNGT1 NEIL3 TOP1MT MTA3 OSCAR SCCPDH VAT1 PPM1J TIGD2 CYSRT1 PAEP ITGB5 STK36
ALS2 BRD3OS PHLDB1 MARCHF5 ELOVL6 NSUN3 TTC8 NMNAT1 SPATA7 GPR107 ACTR1B BCAP29 CACNB3 CTPS2 MORN2 RNF126P1 LPGAT1 FNDC7 SLC37A3 CFAP96 TWSG1 NAXD RBCK1 CAPS2 SERAC1
TTC23 HECTD3 RASD2 DNAL4 ZNF77 NME7 ANKRD52 SWI5 PHC2 PHYH ZMAT3 TCTN1 TFDP2 KRT83 DGKQ ATN1 ATXN7L2 DCTD ORC4 PLSCR1 SLC25A25 LMAN2L MLXIPL GBE1 SLC4A7
TMEM17 MGAT4B LRRC42 MCFD2 ARMC9 NRSN2 CCT4 UCK1 COL21A1 ACSM1 ZNF254 BCL2L2 KIF3C HK1 MYH6 KIF1B RTKN IFT81 ARL13B TMEM237 RFNG GK5 INPP5E MYH2 AGO1
PRG3 TSGA10IP TTYH3 TRAPPC3 ADCK2 DYSF FSD1L HABP4 PIERCE1 PLEKHB2 PER3 SDK2 LHFPL2 GPN1 EIF2B3 MRPL33 MAN1B1 MSRB2 MIER2 UBTD1 CHD3 LYRM9 PYGB DOCK7 TRIM32
WDR35 PRKRA PSMD14 PLEKHA5 FAM131A PBX4 CTTNBP2NL C8orf82 HES7 GNE NRBP1 AGR3 PNMA1 STAT1 IFT56 TGOLN2 VPS54 DBH-AS1 TRIM45 GAS2L3 ZFAND3 ABCC1 TUBA8 MIR23AHG LEPROT
ACSS2 CDKN2C TVP23A NCK2 DNAH9 AGPAT2 PTPN12 IL33 TNFAIP1 LIG4 P4HA2 POU2F3 FAF1 RBBP9 USP54 OR2S2 RNF130 HOXD11 NIPSNAP2 RTL6 LOC100507487 ZMYM1 TMEM61 ACOT12 NSMCE3
SLC26A1 MYADM MAST1 CCDC191 IDH1 CORO1B PRR35 PCBP4 SEMA4C ADGRB1 ABI2 HEATR6 PRXL2C SOX18 DSTN TRIM36 CASP6 TRIP12 GARIN1B SPIN3 ANO10 AMMECR1L INS CHMP6 THAP7-AS1
SLC27A1 ZNF513 TPST1 TMEM250 ECHS1 DGUOK ALCAM EVX1 MICAL2 CLDN12 TTC36 C1orf122 WDSUB1 PPP1R26 RGMA C6orf47 UEVLD STAM MIB2 DLGAP4 TAF13 UGP2 GNA11 S100A11 ZFP41
HLTF RHOBTB3 CEBPD OSR1 YIPF1 TP53I3 PYY GLB1L SNX24 M1AP RETREG2 CLHC1 TDRD7 NSMF NBEAL1 BRD3 ZYG11B SLC39A13 GFUS NECTIN2 ASB13 THNSL1 KANSL3 RNF213 LOC100505555
PPIC CHMP5 ATG9A SH3PXD2B SHB TXN IFT54 RPS6KC1 SNX7 MRPL43 RAB18 TLCD3A SMIM14 NINJ1 ANKRD9 ZCWPW1 DYNLT1 MT2A IFT22 NXN CDR2L ZPBP2 MAST2 PCDHB8

Gene list: KARPAS620
cell line derived from haematopoietic_and_lymphoid_tissue (Cancer Cell Line Encyclopedia)
